Transcription factor: NEUROD4 (neuronal differentiation 4)
Species: Homo sapiens
Database: ChEA3, GTEx co-expression library
Content: the 300 genes whose expression follows the factor's most closely across GTEx samples

Co-expressed genes (300):
POU1F1, PRL, IGSF1, BAIAP3, SIX6, MYO15A, GH1, LHX3, MIR7-3HG, COL22A1, ARHGAP36, CHST8, GPR50-AS1, PLD3, PROP1, LINC01201, HTATSF1, ARFGAP1, CHGB, GHRHR, RIMBP2, FAM163A, POMC, LINC00632, LHB,
ASIC4, VWA7, GHSR, CGA, PHF21B, GJB7, NNAT, SCG5, BPIFB3, KSR2, PCSK1N, GPR50, IRS4, PTPRN, TGFBR3L, OTOS, RTBDN, NLRP1, CFAP91, ZNF10, ZNF667, INSM1, COL11A2, ZP1, GOLGA2,
VWDE, TP53BP1, TTC3, REC8, C21orf58, GNB3, GNAS, TPH2, DLK1, CUL7, PAXBP1-AS1, QSOX2, CUTA, UGT2A1, COL9A2, MIAT, TMEM61, EOLA1-DT, COG7, AGO3, RAX2, LINC01586, SLC4A8, CDRT4, CERK,
CNGA3, EMC10, VWA5B1, P4HTM, CFAP47, NAALAD2, CDKN2A, DRD2, AHI1, TRPC3, TMEM63C, DPH1, CSHL1, SMPD4, RADX, UNC79, TAC4, UGT2A2, TRHR, MAGED1, ARMCX2, SYNGAP1, CELF3, ZFR2, CEP126,
FBXO16, PRLHR, GNRHR, FSHB, GCK, ZBTB9, FOXO6, AMPD2, TBX19, P3H3, NSG1, YIPF2, PLXNA3, CHD5, C14orf39, IFT27, SEZ6L2, FFAR4, C2orf15, MDK, CPSF7, LINC01257, CFAP95, GOLGA3, CITED1,
LINC00665, CFC1, ZSCAN1, OR10G3, RIIAD1, COQ8B, MEG9, LINC00052, ATP8A2, TMEM179, PHC1, PLAGL1, FANCL, TMEM244, MEG3, AP3D1, HFM1, MIR503HG, ATP6V0E2-AS1, CSH1, DZIP3, TUSC3, SCG2, RNF224, NCOR2,
RPH3AL, CBARP, EME2, PTPN23, HDAC6, RTEL1, ABHD16A, ZSWIM8, LZTR1, SGSM2, PCDHB1, GALR1, ALOX12P2, ABCA7, MIR1179, BICDL1, RHBDD2, MAGEF1, EFHC1, SAMD11, LINC01776, TSHB, IFT172, GPR61, ALK,
PPP1R37, RTL5, AAAS, TRO, CELSR3, SPINT2, TTC8, LINC02082, CPEB1-AS1, TUB, CCDC30, RAB36, MIR200CHG, ARL1, NTN5, TENM4, ZNF23, MBTPS1, DNAJC3-DT, FAM227A, RING1, MEAF6, EOLA2-DT, DMRTA2, PEG10,
LINC00269, MAGED2, NAT16, HES6, MAGEL2, DMRTC1B, C17orf107, CNPY2, B9D1, COG6, OTOG, SLC25A14, MELTF-AS1, MBD6, GLT8D1, WDR17, CCDC24, ZMAT1, NELFCD, VEPH1, TSPYL2, TCTN1, GPR173, EYA1, AP1G2,
SCFD1, EPCIP, GSTO2, UNC13A, L3MBTL1, CACNA1D, IFT80, PRR36, FOXK1, SSR4, RAB3B, LINC01567, CHGA, GRM6, LMX1A, NAA40, NUDT14, FLVCR1, XRCC1, AVPR1B, TNRC6A, FOCAD, CCDC181, ZNF780B, ARF1,
STK33, WDR6, RIC3, PACRG, CSH2, ATG13, GSE1, LRP2BP, CELF6, CDK5RAP3, KCNH8, SSTR5, MAP6, ETV5, ZRANB2, CFAP44, CDK20, HOOK2, NPHP4, SEC13, BPIFB4, FKBP2, LINC02485, ABCC8, TCTN2,
FSIP2-AS1, SYT7, CLDN9, ERLEC1, RALGDS, MILIP, C19orf81, PTOV1, ZNF76, FNDC3A, GJD2, CRHR2, ZDBF2, BSCL2, PILRB, FICD, RASD1, BEX1, PBXIP1, THAP7, BET1, TMEM214, FAM86B3P, ASCL1, NPTX2
